Organism: Homo sapiens
Source: Gene Ontology annotations
Aspect: molecular function
Evidence codes: IBA biological aspect of ancestor; IDA direct assay; IEA electronic annotation; NAS non-traceable author statement; TAS traceable author statement

Genes annotated directly (4):
- INPP5D (inositol polyphosphate-5-phosphatase D): enables, IDA (directly negatively regulates 1-phosphatidylinositol-4,5-bisphosphate 3-kinase activity) PMID:10764818; TAS PMID:8769125; IEA
- INPP5A (inositol polyphosphate-5-phosphatase A): enables, IDA PMID:8006039; NAS PMID:8006039; IDA PMID:8013665; IDA PMID:8626616; 2 more
- INPPL1 (inositol polyphosphate phosphatase like 1): enables, IBA
- INPP5E (inositol polyphosphate-5-phosphatase E): enables, TAS PMID:10764818; IEA

Genes annotated directly: enables, IEA (4):
INPP5B, INPP5J, INPP5K, OCRL

Further genes annotated to more specific terms (2):
- SYNJ1 (synaptojanin 1)
- SYNJ2 (synaptojanin 2)

GO term: inositol-polyphosphate 5-phosphatase activity
Catalysis of the reactions: D-myo-inositol 1,4,5-trisphosphate + H2O = myo-inositol 1,4-bisphosphate + phosphate, and 1D-myo-inositol 1,3,4,5-tetrakisphosphate + H2O = 1D-myo-inositol 1,3,4-trisphosphate + phosphate.
Identifier: GO:0004445
Parent terms: is a inositol trisphosphate phosphatase activity
Child terms with annotated genes: inositol-1,4,5-trisphosphate 5-phosphatase activity (9); inositol-1,3,4,5-tetrakisphosphate 5-phosphatase activity (8)
